Organism: Homo sapiens
Source: Harmonizome dataset COMPARTMENTS Curated Protein Localization Evidence Scores 2025
Set type: cellular component
Association: protein-cellular component associations by integrating evidence from manual literature curation
Measurement: association by literature curation

Genes (1000):
RAD9A NPM2 NDEL1 DYNC1I1 SKA1 SKA3 MPHOSPH8 ZW10 XRCC1 XRCC2 XRCC4 EXD2 KLHDC3 DONSON HIRA SPDL1 MEAF6 EHMT2 RFC2 CDK2AP1 CDK2AP2 TRAIP POGZ IFFO1 NDE1
RRP8 DCTN2 DCTN1 KNTC1 RAN HNRNPL UVSSA FANK1 EED FAM111A CDCA2 CDCA8 COPS5 NOAZFP MAD2L1 DYNLL1 WBP2 ZNF83 HELQ HMCES INO80 ANP32E PRIM1 PRIM2 CTCF
SFR1 BUB1 BUB3 NASP PHF2 PHF1 RFC5 RFC4 CBX8 CBX7 ERCC1 ERCC4 PRIMPOL CKAP5 HNRNPU HNRNPK ATAD5 AHCTF1 OARD1 CCAR2 SALL1 CNOT12 UHRF1 DSCC1 RAD51D
RAD51C RAD51B GATAD2A TP53BP1 UBQLN4 DAPK3 TRAPPC12 DHX9 BRD8 BRD2 DYNC1LI1 MAU2 LDLR EBF4 LMNA SAMHD1 MSL2 MORC2 DFFA DFFB NEK2 AURKB SETMAR PRP4K TRRAP
ZNF385A TMPO ESCO1 PRAME EXOSC9 IPO4 BOD1 PAFAH1B1 BCAS3 RFC3 CECR2 FER RCC2 CHAF1A CHAF1B PARPBP GPATCH11 AKAP8L UBR5 ZNF827 HMGB1 MCRS1 TGM2 SLX1A SLX1B
EIF3E PADI2 SLC19A1 PPP1R12A BANF1 SS18L1 UCHL5 POLE POLL POLK SPIN4 PSEN2 PSEN1 LOXL2 CLASP1 XPO1 NFRKB CHTF8 PRPF19 POLE2 TPR SNAI1 WAS POLE4 CENPF
CENPE CENPV DHX36 DCLRE1B SPAG5 INTS3 INTS7 STK38 IKZF1 MTCL1 HMG20B VCP RNF138 WRAP53 RASSF2 PRDM10 PPP1R7 DDX23 DDX27 ACTR8 ACTR5 ACTR2 PELP1 RUVBL1 RUVBL2
KIF2C PCGF2 SMC1B CPSF6 MAD1L1 MTA1 MTA3 ZWILCH INIP PNKP BUB1B KNSTRN BIRC5 ANKRD17 RBMX VRK1 SIRT1 SIRT7 HMGA1 APTX HP1BP3 CHTF18 SPIDR EP400 APLF
RNF169 RNF168 ZBTB48 NHEJ1 RRAD DPEP2 TNKS SUV39H2 MTBP PRMT5 FLYWCH1 FIGNL1 CHAMP1 ASF1B ZNF207 ELL WDR82 POLA2 POLA1 CCNB1IP1 PARP9 PARP2 PARP3 HMGXB4 DTL
RBBP6 SLFN11 HLCS MECP2 ATM NSMCE2 ZRANB3 DNMT3A RBBP8 PPP2R5C PXDNL AUNIP TFPT INO80E INO80B INO80C CLIP1 CUL5 RNF40 ING3 ICE2 ICE1 CDK4 SETDB1 ILK
MORF4L1 CENPB SMCHD1 SPRTN PPP2R1A RFWD3 RNF20 ZMYND8 CDKN2A HSF2BP POLD1 POLD2 POLD3 NR0B2 SETX DDX11 DDX18 TOX4 FBXO28 FAM47E-STBD1 ANAPC16 SPC25 RHNO1 CCND2 TEP1
TEX264 CARM1 L3MBTL1 BUD31 HJURP PELI1 SRPK1 SRPK2 PROC TONSL GTF2B ESCO2 UFL1 RAD17 RAD18 PHF14 PHF12 BCL11A BCL11B ETAA1 BEND3 RRS1 USP3 HTATSF1 CIP2A
SPOUT1 UTP4 PUM3 TASOR TWNK H1-1 PAXX CGAS SPINDOC RTF2 SINHCAF ADPRS H2AC21 H3-5 RADX COPS9 H1-0 H2AZ1 H1-3 H1-2 KNL1 OBI1 FBH1 POLGARF H2BC12
H2BC5 H2AC6 H2AC25 SKIC8 H2BC9 SKIC3 H2BC21 H2AC14 H2BC14 H2BC13 H2BC17 H2BC15 H2BW1 H2BW2 H2AB1 H3C7 H2AC11 H2AC19 H2AC7 H2AC12 H2BC26 H2AC20 H2BC12L H2BC18 H3C13
H2BC4 H2AB2 CHMP1B ARTN PHOX2A PHOX2B NR1D1 CHMP7 CHMP5 KDM1A KDM1B NACC2 KRR1 CHMP4B CHMP4C SAP30 NUCKS1 XRCC5 CHMP6 MPHOSPH10 ANAPC7 EXOSC10 ERCC6 FMR1 SMARCC2
SMARCC1 NCOA3 NCOA1 HAND2 NCR1 PGR FANCG FANCE FANCC FANCB FANCA FANCM FANCL FANCI AFF4 TP63 TNKS2 LLPH IST1 CDCA5 RSF1 RELB RELA TEX14 TEX12
MAD2L2 EGR1 NFKB1 BMS1 NFATC1 NRIP1 UPF1 PINX1 SERPINA2 CTC1 MBTD1 OGT CDYL CHMP1A HNRNPC PINK1 CAMTA2 DVL3 WDR43 KLF4 KLF1 RARA PTGES3 EME1 EME2
GET4 UHRF2 DSN1 MYBBP1A RAD51AP1 HDAC1 HDAC2 HDAC4 HDAC8 CDT1 HELB RARG RSL1D1 RGS12 HIF3A SMAD1 SMAD2 SMAD3 MUS81 RAD21L1 RFX3 BRD9 BRD7 BRD3 ZSCAN4
FOXH1 CHMP2B CHMP2A DPEP3 NUFIP1 MORC3 DEK ACD SMARCE1 HSF4 TAF5 TAF4 TAF1 WDR76 ZWINT ANKRD31 EXOSC8 EXOSC3 EXOSC4 EXOSC5 INCENP NOC2L TFIP11 NIFK DAND5
POTEF JUN PIN4 PURA NUF2 MXD1 ANKRD2 RCC1 GATAD2B ARRB1 MSH4 POT1 MIS12 CDC20 DDX56 BPTF SETD1A TCF12 HMGA2 NELFE AREG TET1 CSNK2B ELL3 NABP2
SNAI2 PPP4R2 SETD2 SETD7 TP53 CCDC86 TEN1 NR4A1 KANSL1 ANG HIC1 RXRA FTSJ3 RAD51 SURF6 UTP6 CSNK2A2 LUZP1 TP53TG5 TUBG1 CHD1L MYO1E SMAD4 TERF2 TERF1
CHD4 ARPC4-TTLL3 RRP1B DAXX UBE2I UBE2B RNF8 ACTR3 LEMD2 BRCA1 BRCA2 KIF22 SYCE3 PLK1 MAGED1 MEIKIN HMGN1 GABPA MTA2 SPNS1 KAT5 ZNF618 SMCR8 MKI67 DNTTIP1
DNTTIP2 UBE2A EBNA1BP2 PSIP1 TAL1 SIRT2 SIRT6 CTNNB1 EP300 BCL7C BCL7B BCL7A LRPPRC NSMF RNF103-CHMP3 PML NOL8 NOL7 NOL6 SYCP3 HIF1A PAX6 NCOR2 NCOR1 SS18
SAP30L EPC1 PPP1R10 USF1 CCNB1 PMF1-BGLAP TCF7L2 HORMAD2 HORMAD1 SMARCD3 SMARCD2 SMARCD1 SOX18 SUV39H1 MUC1 ZEB2 THAP5 THAP7 PPARGC1A ARPC1A GNL3 DYRK1B ASF1A ZNF202 GLYR1
CTR9 BYSL TERF2IP TRPS1 P3H4 MMS22L NR1H3 MEI4 BOP1 HELLS MLH1 DNAJC5 NSMCE1 DPF3 DPF1 E2F4 E2F1 TBP SLX4 RBM34 RBBP4 FOXD3 TINF2 LRWD1 IRF3
IRF1 IRF7 ZBTB18 PARK7 INO80D PPP4C MAX ARID2 ZBTB10 SMARCA2 SMARCA4 SUMO2 ING1 CENPA RNF212B ARID4A ARID4B FANCF REC114 EID3 UIMC1 ESR1 CREB3L1 PRR19 TOPBP1
CHEK1 ARPC3 ARPC2 ARPC5 SFPQ RPF2 SMC5 SMC6 AIM2 KIFAP3 SDR16C5 SPC24 GATA3 KDM4C SPATA22 ACTL6A ACTL6B TTR PES1 NDC80 NEDD4 EMG1 CREBBP SF3B1 NSMCE4A
CASZ1 CCDC137 PDS5A PDS5B HTRA2 SPI1 LDB2 SUGT1 FKBP6 BRIX1 ARID1A SUDS3 MDC1 STAT3 STAT1 WAPL ELOA SGO1 H2AX NSMCE3 SELENOO H1-10 MRE11 PPP4R3B BICRA
KMT5C SLF2 STN1 SLF1 SHLD2 FAAP24 BICRAL FAAP100 EEF1AKMT3 CYREN H3-3B TBXT FAAP20 HROB SHLD1 TERB1 TERB2 MAJIN SHOC1 IHO1 SHLD3 DMRTB1 SYCE1 RAB33B HOXB13
LMX1A LMX1B SKA2 OTP MEIS1 OSR1 POU4F2 FOXF1 RBPJL NKX6-2 NKX6-3 SSRP1 LHX3 LHX5 NCOA2 ERG HNRNPAB JARID2 DLX6 DLX1 TSPYL4 TSPYL1 RNASEH2A TEAD4 TBX1
HSFX1 SSB ZEB1 NFKB2 HELT STAT5A CSRNP1 FOXE3 ZC3H6 ZFHX2 CBX3 CBX1 HOXD4 HOXD3 KDM4E KDM4D NKX1-1 SPO11 RARB ZMIZ1 MXI1 MEN1 RB1 DNA2 EHF
SRCAP CEBPA SMAD6 SHOX2 RFX8 RFX4 RFX5 RFX2 ADNP BRDT AKIRIN1 CUX1 CUX2 EBF3 TFAP2B NCAPG2 FOXP2 VAX1 ZGPAT SAP130 NSD1 WDHD1 AURKC ZNHIT1 ONECUT1
HSF2 RORA BARHL2 TCF21 FIGLA CREM TRIM24 DBX2 NR2E1 ETS2 NPAS2 NFAT5 ZC3H8 MXD4 MXD3 TFDP3 MIS18A DMRTC2 MYCN ARGFX FOXO3 PIAS4 ST18 HSFY1 HSFY2
HOMEZ HOXD12 FOXG1 POLH CREB5 ASCL2 ASCL3 ASCL1 NEUROD2 IRX6 IRX3 TCF7 PITX3 PITX1 SMARCB1 CEBPD HOXB2 TSPY10 NR2F6 NABP1 SETD5 VENTX RTEL1 LHX6 CENPN
CENPH CENPW CENPU CENPQ EZH1 FAM9C DSCAM RXRG ETV1 ETV3 HMX3 HMX2 SP8 CREB1 PBX1 TSHZ2 CHD6 ATOH8 ITGB3BP LBX1 RFX6 FERD3L TCFL5 YY1 PLK3
PLK2 ZGRF1 SREBF2 SREBF1 ELK4 KAT8 JDP2 ATF5 ATF4 ATF7 ATF6 BRMS1L NR2C1 TAL2 FLII FANCD2 TLX1 ESRRA ZNF711 BATF OLIG2 CDC45 DMRTC1B TBR1 MEF2C
MEF2B MEF2D PAX5 PAX1 PAX3 PAX2 FOXR2 TEF FOXI1 GSX1 TBX15 TBX18 SOX12 DMAP1 HES4 HES6 FOXA3 FOXA2 RAX THAP11 PPARG PPARA SYCP2L SMARCAL1 ZNF740
GRHL3 NR3C2 NOTO SOX3 SOX5 RHOXF2B ELF3 SIX2 KDM3A NHP2 SYCP2 SYCP1 TBX20 GMEB2 KLF13 KLF11 HHEX ZNF174 E2F5 E2F3 FOXD2 NKX2-1 RHOXF2 SLC25A15 IRF2
IRF8 SMARCA1 SMARCA5 NR1I3 NR1I2 HOXC4 SIM2 DMBX1 CENPC TFEC BHLHA9 CREBZF RUNX2 PLCB1 HNRNPA2B1 CREB3L4 PSMC3IP BARX2 GINS3 GINS1 GINS4 PBRM1 FOXK2 FOXD4L1 NCAPD3
ZBTB22 MSGN1 GATA6 TBX10 CLOCK KAT6B KAT6A TTK BLM HEY2 HEY1 SIM1 SATB2 SATB1 SOHLH1 NHLH2 NFIA H2BC1 SGO2 BMAL2 KASH5 H1-7 H2AC4 H4C15 SMIM44

Gene set: Chromosome
A structure composed of a very long molecule of DNA and associated proteins (e.g. histones) that carries hereditary information. (Gene Ontology, GO_0005694)
Link: http://amigo.geneontology.org/amigo/term/GO:0005694
